Organism: Drosophila melanogaster
Source: Gene Ontology annotations
Aspect: biological process
Further genes annotated only to more specific terms: 460
Evidence codes: IEA electronic annotation; TAS traceable author statement

Genes annotated directly (1):
- mTor (mechanistic Target of rapamycin): involved in, TAS

Genes annotated directly: involved in, IEA (5):
IKKepsilon, crb, Takl2, sno, Takl1

GO term: positive regulation of signal transduction
Any process that activates or increases the frequency, rate or extent of signal transduction.
Identifier: GO:0009967
Synonyms: up regulation of signal transduction; up-regulation of signal transduction; upregulation of signal transduction
Parent terms: is a regulation of signal transduction; is a positive regulation of cell communication; is a positive regulation of signaling; is a positive regulation of response to stimulus
Regulates: positively regulates signal transduction
Child terms with annotated genes: positive regulation of cytokine-mediated signaling pathway (7); positive regulation of Wnt signaling pathway (64); positive regulation of vascular endothelial growth factor receptor signaling pathway (1); positive regulation of signal transduction by receptor internalization (1); positive regulation of insulin-like growth factor receptor signaling pathway (1); positive regulation of fibroblast growth factor receptor signaling pathway (7); positive regulation of G protein-coupled receptor signaling pathway (8); positive regulation of Notch signaling pathway (50); positive regulation of Toll signaling pathway (23); positive regulation of sevenless signaling pathway (9); positive regulation of smoothened signaling pathway (45); positive regulation of insulin receptor signaling pathway (22); positive regulation of pattern recognition receptor signaling pathway (21); positive regulation of transmembrane receptor protein serine/threonine kinase signaling pathway (31); positive regulation of torso signaling pathway (2); positive regulation of ERBB signaling pathway (19); positive regulation of intracellular signal transduction (226); positive regulation of netrin-activated signaling pathway (1); positive regulation of receptor signaling pathway via STAT (16); positive regulation of integrin-mediated signaling pathway (3); positive regulation of apoptotic signaling pathway (5); positive regulation of semaphorin-plexin signaling pathway (1)
